Organism: Homo sapiens
Source: GTRD 20.06 (part 4 of 6)
Method: at least one ChIP-seq meta-cluster of the factor in the promoter, -1000 to +100 bp from the transcription start site

Bound genes, continued:
HDGFL2, HDGFL3, HDHD2, HDHD3, HDHD5, HDHD5-AS1, HDIP1, HDLBP, HEATR3, HEATR5A, HEATR5A-DT, HEATR5B, HEBP1, HEBP2, HECA, HECTD1, HECTD2, HECTD3, HECTD4, HECW1, HECW2, HEG1, HELLS, HELQ, HELZ,
HELZ2, HEMK1, HEMK2, HERC1, HERC2P2, HERC3, HERC4, HERC5, HERPUD1, HERPUD2, HERPUD2-AS1, HES4, HES6, HES7, HEXA, HEXA-AS1, HEXB, HEXD, HEXIM1, HEXIM2, HEXIM2-AS2, HEY1, HEY2, HEY2-AS1, HEYL,
HGFAC, HGH1, HGS, HGSNAT, HHAT, HHATL, HHATL-AS1, HHIP, HHIP-AS1, HHIPL1, HHIPL2, HIBADH, HIBCH, HIC1, HID1, HIF1A, HIF1A-AS3, HIF1AN, HIGD1A, HIGD2B, HIKESHI, HILPDA, HINFP, HINT2, HIP1,
HIP1R, HIPK1, HIPK1-AS1, HIPK2, HIPK3, HIRA, HIRIP3, HIVEP1, HIVEP2, HIVEP3, HJV, HK1, HK2, HK2-DT, HKDC1, HLA-A, HLA-B, HLA-DMA, HLA-DMB, HLA-DOA, HLA-DPA1, HLA-DPB1, HLA-DPB2, HLA-DRB1, HLA-DRB5,
HLA-E, HLA-F, HLCS, HLCS-AS1, HLF, HLTF, HLTF-AS1, HLX, HM13-AS1, HMBOX1, HMBS, HMCES, HMCN1, HMCN2, HMG20A, HMG20B, HMGA1, HMGA2, HMGB1, HMGB2, HMGB3, HMGB3P22, HMGCL, HMGCLL1, HMGCR,
HMGCS1, HMGCS2, HMGN1, HMGN2, HMGN3, HMGN4, HMGN5, HMGXB3, HMMR, HMOX1, HMOX2, HMSD, HMX1, HMX2, HMX3, HNF4G, HNRNPA0, HNRNPA1, HNRNPA2B1, HNRNPA3, HNRNPA3P16, HNRNPAB, HNRNPC, HNRNPD, HNRNPDL,
HNRNPF, HNRNPH1, HNRNPH2, HNRNPH3, HNRNPK, HNRNPL, HNRNPLL, HNRNPLP1, HNRNPM, HNRNPR, HNRNPU, HNRNPUL1, HNRNPUL2, HNRNPUL2-BSCL2, HOGA1, HOMER1, HOMER2, HOMEZ, HOOK1, HOOK2, HOOK3, HOPX, HOTAIR, HOTAIRM1, HOXA-AS3,
HOXA1, HOXA10, HOXA10-AS, HOXA11, HOXA11-AS, HOXA13, HOXA2, HOXA4, HOXA5, HOXA6, HOXA7, HOXA9, HOXB-AS1, HOXB-AS3, HOXB-AS4, HOXB13, HOXB2, HOXB3, HOXB6, HOXB7, HOXB8, HOXB9, HOXC-AS1, HOXC-AS2, HOXC10,
HOXC11, HOXC13, HOXC13-AS, HOXC4, HOXC6, HOXC9, HOXD1, HOXD10, HOXD11, HOXD13, HOXD8, HP1BP3, HPCA, HPCAL1, HPCAL4, HPF1, HPGD, HPN, HPRT1, HPS1, HPS3, HPS4, HPS6, HPSE, HPSE2,
HR, HRAS, HRC, HRCT1, HRH1, HRH2, HRH3, HRK, HS2ST1, HS3ST1, HS3ST2, HS3ST3A1, HS3ST3B1, HS3ST5, HS3ST6, HS6ST1, HS6ST3, HSBP1, HSBP1L1, HSCB, HSD11B1, HSD11B1-AS1, HSD11B1L, HSD11B2, HSD17B1,
HSD17B1-AS1, HSD17B10, HSD17B11, HSD17B12, HSD17B14, HSD17B4, HSD17B6, HSD17B7, HSD17B8, HSD3B7, HSD52, HSDL1, HSDL2, HSF1, HSF2BP, HSP90AA1, HSP90AB1, HSP90B1, HSPA12A, HSPA12A-AS1, HSPA13, HSPA14, HSPA1A, HSPA1B, HSPA2,
HSPA2-AS1, HSPA4, HSPA4L, HSPA5, HSPA5-DT, HSPA6, HSPA8, HSPA9, HSPB1, HSPB6, HSPB7, HSPB9, HSPBAP1, HSPBP1, HSPD1, HSPE1, HSPE1-MOB4, HSPE1P24, HSPG2, HSPH1, HTATIP2, HTATSF1, HTD2, HTR3A, HTR4,
HTR5A, HTR6, HTR7, HTR7P1, HTRA1, HTRA2, HTRA3, HTT, HTT-AS, HUNK, HUS1, HUWE1, HVCN1, HYAL2, HYCC1, HYCC2, HYI, HYI-AS1, HYLS1, HYOU1, HYPK, IAH1, IARS1, IARS2, IBA57,
IBA57-DT, IBTK, ICA1L, ICAM3, ICAM4, ICAM5, ICE1, ICE2, ICMT, ICMT-DT, ID1, ID2, ID2-AS1, ID3, ID4, IDH1, IDH1-AS1, IDH2, IDH3A, IDH3B, IDI1, IDI2-AS1, IDNK, IDS, IDUA,
IER2, IER3, IER3IP1, IFFO1, IFFO2, IFI27L2, IFI30, IFI6, IFIT5, IFITM1, IFITM10, IFNAR1, IFNAR2, IFNGR1, IFNGR2, IFNL1, IFRD1, IFRD2, IFT122, IFT140, IFT20, IFT22, IFT25, IFT27, IFT38,
IFT52, IFT54, IFT70B, IFT74, IFT74-AS1, IFT80, IFT81, IFT88, IFTAP, IGBP1, IGDCC3, IGF1R, IGF2, IGF2BP1, IGF2BP2, IGF2BP3, IGF2R, IGFBP2, IGFBP3, IGFBP6, IGFBP7, IGFL2, IGFL4, IGFLR1, IGFN1,
IGHD3-16, IGHD3-9, IGHD6-19, IGHD6-25, IGHD6-6, IGHEP2, IGHMBP2, IGLV1-44, IGLV1-47, IGLV2-8, IGLV7-46, IGSF1, IGSF11, IGSF22, IGSF3, IGSF8, IGSF9, IGSF9B, IHH, IK, IKBIP, IKBKB, IKBKB-DT, IKBKE, IKBKG,
IKZF2, IKZF3, IKZF4, IKZF5, IL10RA, IL10RB, IL11, IL11RA, IL12A, IL12A-AS1, IL12B, IL12RB1, IL12RB2, IL13, IL13RA1, IL15, IL15RA, IL17B, IL17RA, IL17RB, IL17RC, IL17RD, IL17REL, IL18R1, IL1R1,
IL1RAP, IL1RAPL2, IL1RN, IL21R, IL23A, IL24, IL27RA, IL2RB, IL2RG, IL32, IL34, IL4I1, IL4R, IL5, IL5RA, IL6R, IL6R-AS1, IL6ST, IL6ST-DT, IL9R, ILDR1, ILDR2, ILF2, ILF3, ILF3-DT,
ILK, ILRUN, ILRUN-AS1, IMMP2L, IMMT, IMP3, IMP4, IMPA2, IMPACT, IMPDH1, IMPDH2, IMPG1, INAFM1, INAVA, INCA1, INCENP, INF2, ING1, ING2, ING2-DT, ING3, ING4, ING5, INHA, INHBB,
INHBE, INIP, INKA2, INMT, INO80, INO80B, INO80B-WBP1, INO80C, INO80E, INPP1, INPP4A, INPP4B, INPP5A, INPP5B, INPP5E, INPP5J, INPP5K, INPPL1, INSIG1, INSIG1-DT, INSIG2, INSL4, INSM1, INSM2, INSR,
INSYN1, INSYN2A, INTS1, INTS10, INTS11, INTS12, INTS13, INTS14, INTS15, INTS2, INTS3, INTS4, INTS4P1, INTS5, INTS6, INTS6-AS1, INTS6L, INTS6L-AS1, INTS6P1, INTS8, INTS9, INTU, INVS, IP6K1, IP6K2,
IPMK, IPO11, IPO13, IPO4, IPO5, IPO7, IPO8, IPO9, IPO9-AS1, IQANK1, IQCB1, IQCC, IQCE, IQCF5, IQCH, IQCH-AS1, IQCK, IQCM, IQCN, IQGAP1, IQGAP2, IQGAP2-AS1, IQGAP3, IQSEC1, IQSEC2,
IQSEC3, IQSEC3P2, IQUB, IRAG1-AS1, IRAK1, IRAK2, IRAK4, IREB2, IRF1, IRF2, IRF2-DT, IRF2BP2, IRF2BPL, IRF3, IRF4, IRF5, IRF6, IRF8, IRF9, IRGC, IRGQ, IRS1, IRS2, IRS4, IRX3,
IRX4, IRX5, IRX6, ISCA1, ISCA2, ISG15, ISG20, ISG20L2, ISL1, ISL1-DT, ISL2, ISLR, ISLR2, ISM1, ISM2, ISOC1, ISOC2, IST1, ISX, ISY1, ISY1-RAB43, ISYNA1, ITCH, ITFG1, ITFG2,
ITFG2-AS1, ITGA1, ITGA11, ITGA2, ITGA2-AS1, ITGA2B, ITGA3, ITGA4, ITGA5, ITGA6, ITGA7, ITGA9, ITGA9-AS1, ITGAE, ITGAL, ITGAM, ITGAV, ITGAX, ITGB1, ITGB1-DT, ITGB1BP1, ITGB2, ITGB3, ITGB3BP, ITGB4,
ITGB5, ITGB6, ITGB8, ITIH3, ITIH4, ITIH5, ITK, ITPA, ITPK1, ITPKA, ITPR1, ITPR1-DT, ITPRID2, ITPRIP, ITPRIPL1, ITPRIPL2, ITSN1, ITSN2, IVD, IVNS1ABP, IWS1, IZUMO1, IZUMO2, IZUMO4, JADE1,
JADE2, JADE3, JAG1, JAG2, JAGN1, JAK2, JAKMIP1, JAKMIP1-DT, JAKMIP2, JARID2, JARID2-AS1, JAZF1, JCAD, JDP2, JKAMP, JMJD1C, JMJD1C-AS1, JMJD4, JMJD6, JMJD7, JMJD7-PLA2G4B, JMJD8, JMY, JOSD1, JOSD2,
JPH1, JPH3, JPH4, JPT1, JPT2, JPX, JRK, JRKL, JTB, JTB-DT, JUN, JUNB, JUND, JUP, KALRN, KANK1, KANK2, KANK3, KANK4, KANSL1, KANSL1-AS1, KANSL1L, KANSL2, KANSL3, KANTR,
KARS1, KAT2A, KAT2B, KAT5, KAT6A, KAT6B, KAT7, KAT8, KATNA1, KATNAL1, KATNAL2, KATNB1, KATNBL1, KATNIP, KAZALD1, KAZALD1-DT, KAZN, KBTBD11, KBTBD11-AS1, KBTBD11-OT1, KBTBD2, KBTBD3, KBTBD4, KBTBD6, KBTBD6-DT,
KBTBD7, KBTBD8, KC6, KC877392.1, KCMF1, KCNA1, KCNA2, KCNA3, KCNA4, KCNA5, KCNA6, KCNA6-AS1, KCNAB1, KCNAB2, KCNAB3, KCNB1, KCNB2, KCNC1, KCNC2, KCNC3, KCNC4, KCNC4-DT, KCND1, KCND2, KCND3,
KCNG1, KCNG3, KCNH1, KCNH2, KCNH3, KCNH4, KCNH5, KCNH6, KCNH7, KCNH8, KCNIP1, KCNIP2, KCNIP2-AS1, KCNIP3, KCNJ10, KCNJ11, KCNJ2, KCNJ2-AS1, KCNJ3, KCNJ4, KCNJ5, KCNJ5-AS1, KCNJ6, KCNJ8, KCNK1,
KCNK10, KCNK12, KCNK13, KCNK2, KCNK4, KCNK5, KCNK6, KCNK7, KCNMA1, KCNMB4, KCNN1, KCNN2, KCNN3, KCNN4, KCNQ1, KCNQ1OT1, KCNQ2, KCNQ3, KCNQ4, KCNQ5, KCNS1, KCNS2, KCNS3, KCNT1, KCNT2,
KCNV1, KCP, KCTD1, KCTD10, KCTD11, KCTD12, KCTD13, KCTD14, KCTD15, KCTD16, KCTD17, KCTD18, KCTD19, KCTD2, KCTD21-AS1, KCTD3, KCTD5, KCTD6, KCTD7, KCTD9, KDELR1, KDELR3, KDF1, KDM1A, KDM1B,
KDM2A, KDM2B, KDM3A, KDM3B, KDM4B, KDM4C, KDM4D, KDM5A, KDM5B, KDM5C, KDM6A, KDM6B, KDM7A, KDM7A-DT, KDM8, KDR, KDSR, KDSR-DT, KEAP1, KGD4, KHDC1, KHDC1-AS1, KHDC4, KHDRBS1, KHDRBS3,
KHK, KHNYN, KHSRP, KIAA0040, KIAA0232, KIAA0319, KIAA0319L, KIAA0513, KIAA0586, KIAA0753, KIAA0825, KIAA0930, KIAA1143, KIAA1191, KIAA1217, KIAA1328, KIAA1549, KIAA1586, KIAA1614, KIAA1671, KIAA1755, KIAA1958, KIAA2012, KIAA2012-AS1, KIAA2013,
KICS2, KIF11, KIF12, KIF13A, KIF13B, KIF14, KIF15, KIF16B, KIF17, KIF18A, KIF18B, KIF1A, KIF1B, KIF1C, KIF20A, KIF20B, KIF21A, KIF21B, KIF22, KIF23, KIF23-AS1, KIF26A, KIF26B, KIF27, KIF2A,
KIF2C, KIF3A, KIF3B, KIF3C, KIF4A, KIF5A, KIF5B, KIF5C, KIF6, KIF7, KIF9, KIFAP3, KIFBP, KIFC1, KIFC2, KIFC3, KIN, KIRREL1, KIRREL2, KIRREL3, KIRREL3-AS3, KISS1, KISS1R, KL, KLC1,
KLC2, KLC3, KLC4, KLF10, KLF11, KLF13, KLF14, KLF16, KLF2, KLF2-DT, KLF3, KLF4, KLF4P1, KLF5, KLF6, KLF7, KLHDC10, KLHDC2, KLHDC3, KLHDC4, KLHDC7B, KLHDC8A, KLHDC8B, KLHDC9, KLHL11,
KLHL12, KLHL13, KLHL14, KLHL17, KLHL18, KLHL2, KLHL20, KLHL21, KLHL22, KLHL24, KLHL25, KLHL26, KLHL27, KLHL28, KLHL29, KLHL3, KLHL32, KLHL36, KLHL4, KLHL40, KLHL42, KLHL5, KLHL7, KLHL8, KLK1,
KLK10, KLK11, KLK13, KLK2, KLK3, KLK5, KLK6, KLK7, KLK8, KLLN, KLRG1, KLRG2, KLRK1-AS1, KMT2A, KMT2B, KMT2C, KMT2D, KMT2E, KMT5A, KMT5B, KMT5C, KNCN, KNDC1, KNL1, KNOP1,
KNSTRN, KNTC1, KPNA1, KPNA2, KPNA3, KPNA4, KPNA5, KPNB1, KPNB1-DT, KPTN, KRABD2, KRABD3, KRABD4, KRABD5, KRAS, KRCC1, KREMEN2, KRI1, KRIT1, KRR1, KRT10, KRT10-AS1, KRT13, KRT14, KRT15,
KRT16, KRT16P4, KRT17, KRT18, KRT18P12, KRT18P55, KRT19, KRT32, KRT4, KRT42P, KRT5, KRT6A, KRT7, KRT7-AS, KRT73, KRT73-AS1, KRT78, KRT8, KRT80, KRT86, KRT8P43, KRT8P46, KRT9, KRTAP10-10, KRTAP10-2,
KRTAP10-3, KRTAP10-4, KRTAP10-9, KRTAP5-AS1, KRTAP6-1, KRTCAP2, KRTDAP, KSR1, KSR2, KTN1, KTN1-AS1, KXD1, KYAT1, L1CAM, L3HYPDH, L3MBTL1, L3MBTL2, L3MBTL3, LACC1, LACTB2, LACTB2-AS1, LAD1, LAGE3, LAIR1, LAMA1,
LAMA3, LAMA4, LAMA5, LAMB1, LAMB2, LAMB3, LAMB4, LAMC1, LAMC3, LAMP1, LAMP3, LAMTOR1, LAMTOR2, LAMTOR4, LAMTOR5, LAMTOR5-AS1, LANCL1, LANCL2, LANCL3, LAP3, LAPTM4A, LAPTM5, LARGE1, LARGE2, LARP1,
LARP1B, LARP4, LARP4B, LARP4B-DT, LARP6, LARP7, LARS1, LARS2, LAS1L, LASP1, LAT2, LATS1, LATS2, LAYN, LBH, LBHD1, LBR, LBX1, LBX1-AS1, LBX2, LBX2-AS1, LCA5L, LCAT, LCDR, LCE1C,
LCIIAR, LCK, LCLAT1, LCMT1, LCMT1-AS1, LCN10, LCN12, LCN15, LCN8, LCOR, LCORL, LCP1, LDAF1, LDB1, LDHA, LDHB, LDHC, LDLR, LDLRAD4, LDLRAD4-AS3, LDLRAP1, LEAP2, LEF1, LEF1-AS1, LEFTY1,
LEFTY2, LEKR1, LEMD1, LEMD1-AS1, LEMD2, LEMD3, LENG1, LENG8, LENG8-AS1, LEPR, LEPROT, LEPROTL1, LETM1, LETM2, LETMD1, LETR1, LFNG, LGALS1, LGALS2, LGALS3, LGALS3BP, LGALS7B, LGALS8, LGALSL, LGI1,
LGI2, LGI3, LGI4, LGMN, LGR4, LGR5, LHB, LHFPL2, LHFPL3, LHFPL5, LHFPL6, LHFPL7, LHPP, LHX1, LHX1-DT, LHX2, LHX2-AS1, LHX4, LHX6, LHX9, LIAS, LIF-AS1, LIFR-AS1, LIG1, LIG3,
LIG4, LILRA2, LIMA1, LIMCH1, LIMD1, LIMD2, LIME1, LIMK1, LIMK2, LIMS1, LIMS2, LIN28B, LIN28B-AS1, LIN37, LIN52, LIN54, LIN7A, LIN7B, LIN7C, LIN9, LINC-PINT, LINC00114, LINC00163, LINC00173, LINC00229,
LINC00240, LINC00303, LINC00311, LINC00324, LINC00327, LINC00339, LINC00408, LINC00466, LINC00467, LINC00471, LINC00472, LINC00473, LINC00485, LINC00491, LINC00494, LINC00592, LINC00620, LINC00629, LINC00632, LINC00652, LINC00662, LINC00665, LINC00667, LINC00671, LINC00682,
LINC00685, LINC00687, LINC00698, LINC00706, LINC00707, LINC00837, LINC00839, LINC00857, LINC00863, LINC00869, LINC00870, LINC00877, LINC00881, LINC00885, LINC00886, LINC00896, LINC00910, LINC00921, LINC00926, LINC00933, LINC00937, LINC00941, LINC00957, LINC00958, LINC00964,
LINC01003, LINC01010, LINC01011, LINC01013, LINC01089, LINC01101, LINC01109, LINC01115, LINC01116, LINC01117, LINC01121, LINC01124, LINC01126, LINC01128, LINC01132, LINC01134, LINC01144, LINC01145, LINC01152, LINC01159, LINC01168, LINC01201, LINC01206, LINC01210, LINC01227,
LINC01254, LINC01271, LINC01275, LINC01303, LINC01305, LINC01322, LINC01336, LINC01342, LINC01353, LINC01354, LINC01359, LINC01366, LINC01399, LINC01409, LINC01413, LINC01431, LINC01447, LINC01451, LINC01460, LINC01465, LINC01482, LINC01485, LINC01503, LINC01504, LINC01511,
LINC01523, LINC01531, LINC01535, LINC01547, LINC01551, LINC01558, LINC01564, LINC01565, LINC01567, LINC01569, LINC01572, LINC01585, LINC01586, LINC01600, LINC01605, LINC01607, LINC01614, LINC01629, LINC01635, LINC01648, LINC01656, LINC01664, LINC01686, LINC01697, LINC01703,
LINC01704, LINC01744, LINC01748, LINC01750, LINC01762, LINC01770, LINC01775, LINC01778, LINC01779, LINC01780, LINC01806, LINC01816, LINC01819, LINC01823, LINC01833, LINC01844, LINC01852, LINC01915, LINC01932, LINC01951, LINC01960, LINC01962, LINC01970, LINC01972, LINC01993,
LINC02003, LINC02009, LINC02018, LINC02028, LINC02029, LINC02043, LINC02052, LINC02054, LINC02056, LINC02090, LINC02138, LINC02139, LINC02154, LINC02166, LINC02171, LINC02175, LINC02192, LINC02202, LINC02210, LINC02210-CRHR1, LINC02219, LINC02226, LINC02240, LINC02248, LINC02257,
LINC02268, LINC02273, LINC02288, LINC02321, LINC02352, LINC02356, LINC02361, LINC02381, LINC02387, LINC02454, LINC02470, LINC02482, LINC02506, LINC02525, LINC02541, LINC02572, LINC02579, LINC02593, LINC02608, LINC02609, LINC02613, LINC02614, LINC02615, LINC02643, LINC02681,
LINC02683, LINC02688, LINC02691, LINC02709, LINC02722, LINC02724, LINC02730, LINC02731, LINC02739, LINC02747, LINC02762, LINC02774, LINC02777, LINC02800, LINC02815, LINC02833, LINC02843, LINC02846, LINC02851, LINC02870, LINC02891, LINC02893, LINC02898, LINC02901, LINC02902,
LINC02957, LINC02980, LINC02981, LINC02983, LINC02985, LINC02987, LINC03009, LINC03014, LINC03015, LINC03033, LINC03040, LINC03057, LINC03098, LINC03100, LINC03126, LINC03143, LINC03146, LINC03189, LINC03234, LINC03235, LINGO1, LINGO1-AS1, LINGO1-AS3, LINGO3, LINS1,
LIPA, LIPE, LIPG, LIPT1, LIPT2, LIPT2-AS1, LITAF, LITATS1, LIX1L, LIX1L-AS1, LLGL1, LLGL2, LLPH, LLPH-DT, LMAN1, LMAN1L, LMAN2, LMAN2L, LMBR1, LMBR1L, LMBRD1, LMBRD2, LMCD1, LMF1, LMF2,
LMLN, LMNA, LMNB1, LMNB1-DT, LMNB2, LMNTD1, LMNTD2, LMNTD2-AS1, LMO1, LMO2, LMO4, LMO7, LMO7-AS1, LMOD1, LMTK1, LMTK2, LMTK3, LMX1B-DT, LNC-LBCS, LNCATV, LNCOC1, LNP1, LNPEP, LNPK, LNX1-AS1,
LNX2, LOC100128093, LOC100128770, LOC100129434, LOC100130357, LOC100130548, LOC100130612, LOC100133029, LOC100287290, LOC100287808, LOC100288637, LOC100289230, LOC100310782, LOC100419016, LOC100419713, LOC100419928, LOC100420247, LOC100420254, LOC100420321, LOC100420531, LOC100420879, LOC100421116, LOC100421259, LOC100422399, LOC100422418,
LOC100505782, LOC100506235, LOC100507250, LOC100507336, LOC100652758, LOC100859919, LOC100996437, LOC100996660, LOC101926907, LOC101927093, LOC101927344, LOC101927413, LOC101927572, LOC101927609, LOC101927687, LOC101927702, LOC101927793, LOC101927993, LOC101928053, LOC101928093, LOC101928450, LOC101928796, LOC101928894, LOC101928924, LOC101928965,
LOC101928994, LOC101929073, LOC101929227, LOC101929269, LOC101929270, LOC101929297, LOC101929494, LOC101929536, LOC101929566, LOC101929609, LOC101929657, LOC101929718, LOC101929756, LOC102723305, LOC102723324, LOC102723544, LOC102724023, LOC102724087, LOC102724135, LOC102724159, LOC102724323, LOC102724594, LOC105274304, LOC105369167, LOC105369329,
LOC105369595, LOC105369728, LOC105369885, LOC105369908, LOC105370024, LOC105370047, LOC105370103, LOC105370460, LOC105370792, LOC105370969, LOC105371062, LOC105371083, LOC105371240, LOC105371574, LOC105371789, LOC105371899, LOC105372068, LOC105372165, LOC105372253, LOC105372295, LOC105372430, LOC105372435, LOC105372441, LOC105372480, LOC105372558,
LOC105372705, LOC105372710, LOC105372969, LOC105372988, LOC105373220, LOC105373346, LOC105373496, LOC105373888, LOC105373974, LOC105374796, LOC105374971, LOC105375070, LOC105375781, LOC105376034, LOC105376060, LOC105376314, LOC105376892, LOC105377155, LOC105378482, LOC105378933, LOC107984643, LOC107984851, LOC107984918, LOC107984948, LOC107985020,
LOC107985433, LOC107985535, LOC107986277, LOC107987282, LOC112268198, LOC112268270, LOC115308161, LOC122455340, LOC122526780, LOC124900179, LOC124900193, LOC124900217, LOC124900226, LOC124900256, LOC124900270, LOC124900275, LOC124900316, LOC124900329, LOC124900339, LOC124900372, LOC124900399, LOC124900414, LOC124900430, LOC124900449, LOC124900455,
LOC124901355, LOC124901405, LOC124901582, LOC124902108, LOC124902280, LOC124902453, LOC124902752, LOC124902769, LOC124902827, LOC124903031, LOC124903255, LOC124903523, LOC124903629, LOC124903667, LOC124903750, LOC124903852, LOC124903931, LOC124904048, LOC124904072, LOC124904411, LOC124904522, LOC124904535, LOC124904544, LOC124904642, LOC124904669,
LOC124904695, LOC124904715, LOC124904795, LOC124904802, LOC124904890, LOC124904917, LOC124905092, LOC124905119, LOC124905176, LOC124905258, LOC124906140, LOC124906712, LOC124906892, LOC124907725, LOC124907878, LOC124907890, LOC124908064, LOC124909376, LOC127814295, LOC284788, LOC284798, LOC388282, LOC389199, LOC389602, LOC400622,
LOC401442, LOC642361, LOC646012, LOC730098, LOC730668, LOC93429, LOH12CR2, LONP1, LONP2, LONRF1, LONRF2, LONRF3, LOX, LOXHD1, LOXL1-AS1, LOXL2, LOXL2-AS1, LOXL3, LOXL4, LPAR1, LPAR2, LPAR3, LPCAT1, LPCAT3, LPCAT4,
LPGAT1, LPGAT1-AS1, LPIN1, LPIN2, LPIN3, LPL, LPP, LPP-AS2, LRATD1, LRBA, LRCH1, LRCH2, LRCH3, LRCH4, LRCOL1, LRFN1, LRFN2, LRFN3, LRFN4, LRGUK, LRIF1, LRIG1, LRIG2, LRIG3, LRIG3-DT,
LRMDA, LRP1, LRP10, LRP11, LRP12, LRP2, LRP2BP, LRP3, LRP4, LRP4-AS1, LRP6, LRP8, LRPPRC, LRR1, LRRC1, LRRC10B, LRRC14, LRRC2, LRRC20, LRRC23, LRRC26, LRRC27, LRRC28, LRRC3, LRRC3-DT,
LRRC32, LRRC34, LRRC36, LRRC37A17P, LRRC37A3, LRRC37A5P, LRRC37B, LRRC3B, LRRC4, LRRC41, LRRC42, LRRC45, LRRC46, LRRC47, LRRC49, LRRC4B, LRRC4C, LRRC51, LRRC52, LRRC58, LRRC59, LRRC61, LRRC63, LRRC7, LRRC71,
LRRC74B, LRRC75A, LRRC75B, LRRC78P, LRRC8A, LRRC8B, LRRC8C, LRRC8C-DT, LRRC8D, LRRC8E, LRRC9, LRRCC1, LRRFIP1, LRRFIP2, LRRIQ3, LRRK1, LRRK2, LRRN1, LRRN2, LRRTM4, LRSAM1, LRTM2, LRWD1, LSG1, LSINCT5,
LSM1, LSM10, LSM11, LSM14A, LSM14B, LSM3, LSM4, LSM5, LSM7, LSM8, LSMEM2, LSP1, LSR, LSS, LST1, LTA4H, LTAP1, LTB4R2, LTBP1, LTBP2, LTBP3, LTBP4, LTBR, LTC4S, LTK,
LTN1, LTO1, LTV1, LUC7L, LUC7L2, LUC7L3, LURAP1, LUZP1, LUZP6, LXN, LY6E, LY6H, LY6K, LY6L, LY6S-AS1, LY86, LYAR, LYL1, LYNX1, LYPD1, LYPD3, LYPD5, LYPD6, LYPD6B, LYPLA1,
LYPLA2, LYPLAL1, LYPLAL1-DT, LYRM1, LYRM4, LYRM7, LYRM9, LYSET, LYSMD3, LYSMD4, LYST, LZIC, LZTFL1, LZTR1, LZTS1, LZTS2, LZTS3, M6PR, MAB21L3, MAB21L4, MACF1, MACIR, MACO1, MACROD1, MACROD2,
MACROH2A1, MACROH2A2, MAD1L1, MAD2L1, MAD2L1BP, MAD2L2, MADCAM1, MADD, MAEA, MAEL, MAF, MAF1, MAFB, MAFF, MAFG, MAFK, MAGED1, MAGED2, MAGEF1, MAGI1, MAGI2, MAGI2-AS3, MAGI3, MAGIX, MAGOH,
MAGOH-DT, MAGOHB, MAGT1, MAHAC, MAK, MAK16, MAL2, MALAT1, MALSU1, MALT1, MALT1-AS1, MAML1, MAML3, MAMLD1, MAMSTR, MAN1A2, MAN1B1, MAN1B1-DT, MAN1C1, MAN2A1, MAN2A2, MAN2B1, MAN2B2, MAN2C1, MANBAL,
MANEAL, MANF, MANSC1, MAOA, MAOB, MAP1A, MAP1B, MAP1LC3B, MAP1LC3C, MAP1S, MAP2, MAP2K1, MAP2K2, MAP2K3, MAP2K4, MAP2K4P1, MAP2K5, MAP2K5-DT, MAP2K7, MAP3K1, MAP3K10, MAP3K11, MAP3K12, MAP3K13, MAP3K14,
MAP3K15, MAP3K2, MAP3K2-DT, MAP3K20, MAP3K21, MAP3K3, MAP3K4, MAP3K4-AS1, MAP3K5, MAP3K6, MAP3K7, MAP3K8, MAP3K9, MAP3K9-DT, MAP4, MAP4K1, MAP4K1-AS1, MAP4K2, MAP4K3, MAP4K3-DT, MAP4K4, MAP4K5, MAP6, MAP6D1, MAP7,
MAP7-AS1, MAP7D1, MAP7D2, MAP7D3, MAP9, MAPK1, MAPK10, MAPK11, MAPK12, MAPK13, MAPK14, MAPK1IP1L, MAPK3, MAPK4, MAPK6, MAPK6-DT, MAPK7, MAPK8, MAPK8IP1, MAPK8IP2, MAPK8IP3, MAPK9, MAPK9-DT, MAPKAP1, MAPKAPK2,
MAPKAPK3, MAPKAPK5, MAPKAPK5-AS1, MAPKBP1, MAPRE2, MAPRE3, MAPRE3-AS1, MAPT, MAPT-IT1, MARCHF10, MARCHF10-DT, MARCHF3, MARCHF4, MARCHF5, MARCHF6, MARCHF6-DT, MARCHF7, MARCHF8, MARCHF9, MARCKS, MARF1, MARK1, MARK2, MARK2P19, MARK3,
MARK4, MARS1, MARS2, MARVELD1, MARVELD2, MARVELD3, MASCRNA, MASP2, MAST1, MAST2, MAST3, MAST4, MASTL, MAT2A, MAT2B, MATCAP1, MATCAP2, MATK, MATN1-AS1, MATN2, MATN3, MATN4, MATR3, MAU2, MAVS,
MAX, MAZ, MB, MB21D2, MBD1, MBD2, MBD3, MBD3L1, MBD4, MBD5, MBD6, MBIP, MBL1P, MBLAC1, MBLAC2, MBNL1, MBNL3, MBOAT1, MBOAT2, MBOAT7, MBP, MBTD1, MBTPS1, MC5R, MCAM,
MCAT, MCC, MCCC1, MCCC2, MCEE, MCEMP1, MCF2L, MCF2L2, MCF2L2P1, MCFD2, MCHR1, MCHR2-AS1, MCIDAS, MCM10, MCM2, MCM3AP, MCM3AP-AS1, MCM4, MCM6, MCM7, MCM8, MCM8-AS1, MCM9, MCMBP, MCOLN1,
MCOLN2, MCOLN3, MCPH1, MCPH1-DT, MCRIP1, MCRIP2, MCRS1, MCTP1, MCTP2, MCTS1, MCUB, MCUR1, MDC1, MDFI, MDFIC, MDGA1, MDGA2, MDH1, MDH1B, MDH2, MDK, MDM2, MDM4, MDN1, MDP1,
ME1, ME2, MEA1, MEAF6, MEAK7, MECOM, MECP2, MECR, MED10, MED12L, MED13, MED13L, MED14, MED15, MED16, MED18, MED19, MED20, MED21, MED22, MED23, MED24, MED26, MED28, MED28-DT,
MED29, MED30, MED31, MED4, MED6, MED7, MED8, MED9, MEF2A, MEF2C, MEF2C-AS1, MEF2C-AS2, MEF2D, MEG3, MEGF10, MEGF11, MEGF6, MEGF8, MEGF9, MEI1, MEIG1, MEIS1, MEIS2, MEIS3, MELK,
MELTF, MELTF-AS1, MEMO1, MEMO1P4, MEN1, MEOX1, MEPCE, MERTK, MESD, MEST, MET, METAP1, METAP2, Metazoa_SRP, METRN, METRNL, METTL1, METTL13, METTL14-DT, METTL15, METTL16, METTL18, METTL21A, METTL22, METTL23,
METTL25, METTL25B, METTL26, METTL27, METTL2A, METTL2B, METTL3, METTL5, METTL6, METTL8, METTL9, MEX3A, MEX3B, MEX3C, MFAP1, MFAP2, MFAP3, MFAP4, MFF, MFF-DT, MFGE8, MFHAS1, MFN1, MFN2, MFNG,
MFSD1, MFSD11, MFSD12, MFSD2A, MFSD2B, MFSD6L, MFSD8, MGA, MGARP, MGAT1, MGAT2, MGAT3, MGAT4A, MGAT4B, MGAT5, MGAT5B, MGC16275, MGLL, MGME1, MGP, MGRN1, MGST2, MGST3, MHENCR, MIA,
MIA3, MIAT, MIATNB, MIB1, MIB2, MICA, MICAL1, MICAL2, MICAL3, MICALL1, MICALL2, MICB, MICOS10, MICOS10-DT, MICOS13, MICU1, MICU2, MICU3, MID1, MID2, MIDEAS, MIDEAS-AS1, MIDN, MIEF1, MIEF2,
MIEN1, MIER1, MIER2, MIER3, MIF, MIF4GD, MIF4GD-DT, MIGA1, MIGA2, MIIP, MILIP, MIMS1, MIMS2, MINCR, MINDY1, MINDY2, MINDY2-DT, MINDY3, MINDY4, MINK1, MINPP1, MIP, MIPEP, MIPEPP3, MIPOL1,
MIR100HG, MIR1180, MIR1228, MIR1229, MIR1231, MIR1238, MIR124-1HG, MIR124-3, MIR1249, MIR1250, MIR1258, MIR126, MIR1302-3, MIR130AHG, MIR132, MIR135A1, MIR137HG, MIR139, MIR142HG, MIR146B, MIR148A, MIR150, MIR153-1, MIR1538, MIR155HG,
MIR17HG, MIR190B, MIR191, MIR1913, MIR1915, MIR193A, MIR193B, MIR193BHG, MIR194-2HG, MIR1976, MIR199B, MIR200B, MIR203A, MIR210, MIR210HG, MIR2113HG, MIR2114, MIR212, MIR219A1, MIR219A2HG, MIR2276, MIR22HG, MIR2355, MIR298, MIR302D,
MIR3124, MIR3128, MIR3143, MIR3154, MIR3161, MIR3165, MIR3178, MIR3180-4, MIR3180-5, MIR3181, MIR3188, MIR3189, MIR3190, MIR3197, MIR3199-2, MIR31HG, MIR33A, MIR346, MIR34AHG, MIR3613, MIR3621, MIR3646, MIR3659HG, MIR3663, MIR3663HG,
MIR3665, MIR3667HG, MIR367, MIR3677, MIR3678, MIR375, MIR378D2HG, MIR3907, MIR3912, MIR3928, MIR3936HG, MIR3939, MIR425, MIR4251, MIR4252, MIR4257, MIR4258, MIR4279, MIR4285, MIR4288, MIR429, MIR4292, MIR4293, MIR4309, MIR4310,
MIR4311, MIR4317, MIR4322, MIR4324, MIR4425, MIR4449, MIR4453HG, MIR4458HG, MIR4470, MIR4479, MIR4487, MIR4492, MIR4497, MIR449C, MIR4500HG, MIR4505, MIR4512, MIR4515, MIR4519, MIR4521, MIR4522, MIR4530, MIR4632, MIR4634, MIR4635,
MIR4638, MIR4641, MIR4648, MIR4659A, MIR4664, MIR4665, MIR4673, MIR4674, MIR4689, MIR4690, MIR4692, MIR4695, MIR4710, MIR4715, MIR4727, MIR4733, MIR4733HG, MIR4757, MIR4787, MIR4795, MIR4799, MIR4999, MIR500B, MIR5087, MIR5091,
MIR5188, MIR548AJ2, MIR548AL, MIR548AW, MIR548J, MIR5579, MIR5588, MIR5690, MIR5696, MIR574, MIR5787, MIR583, MIR596, MIR6089, MIR6090, MIR6165, MIR618, MIR638, MIR647, MIR6504, MIR6508, MIR6515, MIR662, MIR670, MIR6720,
MIR6722, MIR6726, MIR6729, MIR6746, MIR6753, MIR6757, MIR6763, MIR6771, MIR6775, MIR6781, MIR6784, MIR6790, MIR6792, MIR6799, MIR6802, MIR6806, MIR6814, MIR6815, MIR6821, MIR6825, MIR6833, MIR6835, MIR6853, MIR6858, MIR6860,
MIR6862-2, MIR6864, MIR6865, MIR6867, MIR6880, MIR6881, MIR6892, MIR7-3HG, MIR708, MIR7106, MIR7157, MIR760, MIR762, MIR762HG, MIR770, MIR7845, MIR7854, MIR7974, MIR8083, MIR8089, MIR874, MIR9-1HG, MIR9-3HG, MIR933, MIR99AHG,
MIRLET7D, MIRLET7I, MIRLET7IHG, MIS12, MIS18A, MISO1, MISP3, MITD1, MIX23, MIXL1, MKI67, MKLN1, MKLN1-AS, MKNK1, MKNK2, MKRN1, MKRN2, MKRN3, MLC1, MLEC, MLF1-DT, MLF2, MLH1, MLH3, MLLT1,
MLLT10, MLLT3, MLLT6, MLNR, MLPH, MLST8, MLX, MLXIP, MLXIPL, MMAB, MMACHC, MMADHC, MMADHC-DT, MMD, MME, MMEL1, MMGT1, MMP11, MMP15, MMP16, MMP17, MMP2, MMP24, MMP24OS, MMP25,
MMP28, MMP9, MMRN2, MMS19, MMS22L, MMUT, MNAT1, MND1, MNMIP1, MNS1, MNT, MNX1, MOAP1, MOB1A, MOB1B, MOB3A, MOB3B, MOB3C, MOB4, MOCOS, MOCS1, MOCS2, MOCS2-DT, MOGAT2, MOGAT3,
MOGS, MOK, MON1A, MON1B, MON2, MORC2, MORC3, MORC4, MORF4L1, MORF4L2, MORN1, MORN3, MORN4, MORN5, MOSPD1, MOSPD2, MOSPD3, MOV10, MOV10L1, MOXD1, MPC1, MPC1L, MPC2, MPDU1, MPDU1-AS1,
MPDZ, MPG, MPHOSPH10, MPHOSPH6, MPHOSPH8, MPHOSPH9, MPI, MPIG6B, MPLKIP, MPND, MPO, MPP1, MPP2, MPP3, MPPE1, MPPED1, MPPED2, MPRIP, MPST, MPV17, MPZ, MPZL1, MRAP2, MRAS, MRC2,
MRE11, MRFAP1, MRFAP1L1, MRGBP, MRGPRX1, MRI1, MRM1, MRM3, MRNIP, MRNIP-DT, MROH1, MROH2A, MROH5, MROH6, MROH7, MROH7-TTC4, MROH8, MRPL1, MRPL10, MRPL11, MRPL12, MRPL14, MRPL16, MRPL18, MRPL19,
MRPL2, MRPL20-AS1, MRPL24, MRPL28, MRPL3, MRPL30, MRPL32, MRPL34, MRPL35, MRPL36, MRPL37, MRPL38, MRPL39, MRPL4, MRPL40, MRPL41, MRPL43, MRPL44, MRPL45, MRPL49, MRPL50, MRPL51, MRPL52, MRPL54, MRPL55,
MRPL57, MRPL58, MRPL9, MRPS12, MRPS14, MRPS15, MRPS16, MRPS17, MRPS18A, MRPS18B, MRPS18C, MRPS2, MRPS23, MRPS24, MRPS25, MRPS26, MRPS27, MRPS28, MRPS30, MRPS30-DT, MRPS31, MRPS31P1, MRPS31P5, MRPS33, MRPS34,
MRPS5, MRPS6, MRPS7, MRPS9, MRPS9-AS1, MRS2, MRTFA, MRTFB, MRTO4, MSANTD1, MSANTD2, MSANTD2-AS1, MSANTD3, MSANTD4, MSC, MSC-AS1, MSH2, MSH3, MSH5, MSH5-SAPCD1, MSH6, MSI1, MSI2, MSL1, MSL2,
MSL3, MSLN, MSLNL, MSMO1, MSMP, MSRA, MSRB1, MSRB2, MSRB3, MST1, MST1R, MSTO1, MT-ND3, MT-ND4, MT-ND4L, MT-ND5, MT-RNR1, MT-RNR2, MT-TG, MT-TH, MT-TL2, MT-TR, MT-TS2, MT-TV, MT1X,
MT2A, MTA1, MTA1-DT, MTA2, MTA3, MTAP, MTARC1, MTARC2, MTCH1, MTCH2, MTCL1, MTCL2, MTCL3, MTCO1P39, MTCO3P12, MTCO3P2, MTCP1, MTCYBP14, MTCYBP45, MTDH, MTERF2, MTERF3, MTERF4, MTF1, MTF2,
MTFMT, MTFR1, MTFR1L, MTFR2, MTG1, MTG2, MTHFD1, MTHFD1L, MTHFD2L, MTHFR, MTHFS, MTHFSD, MTIF2, MTIF3, MTLN, MTM1, MTMR1, MTMR10, MTMR12, MTMR14, MTMR3, MTMR4, MTMR7, MTMR9, MTNAP1,
MTNAP1P1, MTND2P17, MTND3P13, MTND4LP24, MTND4P3, MTND5P10, MTND5P11, MTNR1A, MTO1, MTOR, MTPAP, MTPN, MTR, MTRES1, MTREX, MTRF1, MTRF1L, MTRFR, MTRR, MTSS1, MTSS2, MTTP, MTURN, MTUS1, MTUS1-DT,
MTUS2, MTX1, MTX2, MTX3, MUC1, MUC12, MUC12-AS1, MUC3A, MUC4, MUC5B, MUC6, MUL1, MUS81, MUTYH, MVB12A, MVB12B, MVD, MVK, MVP, MX1, MXD3, MXD4, MXI1, MXRA7, MXRA8,
MYADM, MYB, MYBBP1A, MYBL1, MYBL2, MYBPC2, MYBPHL, MYC, MYCBP, MYCBP2, MYCBP2-AS1, MYCL, MYCN, MYCNOS, MYD88, MYDGF, MYEOV, MYH10, MYH11, MYH14, MYH3, MYH7B, MYH9, MYH9-DT, MYL10,
MYL11, MYL12-AS1, MYL12A, MYL12B, MYL3, MYL4, MYL5, MYL6, MYL6B, MYL7, MYL9, MYLIP, MYLK, MYLK2, MYLK3, MYNN, MYO10, MYO15A, MYO15B, MYO18A, MYO18B, MYO19, MYO1A, MYO1B, MYO1B-AS1,
MYO1C, MYO1D, MYO1F, MYO1G, MYO3A, MYO5A, MYO5B, MYO5C, MYO7A, MYO7B, MYO9A, MYO9B, MYOF, MYOM1, MYOM2, MYOM3, MYORG, MYOZ1, MYOZ3, MYPOP, MYRF, MYRF-AS1, MYRFL, MYRIP, MYSM1,
MYZAP, MZB1, MZF1, MZT1, MZT2A, MZT2B, N4BP1, N4BP2, N4BP2L1, N4BP3, NAA10, NAA15, NAA16, NAA20, NAA30, NAA35, NAA38, NAA40, NAA50, NAA60, NAAA, NAALAD2, NAALADL2, NAB1, NAB2,
NABP1, NABP2, NACA, NACA4P, NACAD, NACC1, NACC2, NADK, NADK2, NADSYN1, NAE1, NAF1, NAGA, NAGK, NAGLU, NAGPA, NAIF1, NALCN, NALCN-AS1, NALF1, NALT1, NAMPT, NAMPT-AS1, NANOG, NANOS1,
NANOS3, NANS, NAP1L2, NAP1L5, NAPA, NAPB, NAPEPLD, NAPG, NARF, NARF-AS2, NARS1, NARS2, NAT1, NAT10, NAT9, NAV1, NAV2, NAXD, NAXD-AS1, NBAS, NBDY, NBEA, NBEAL1, NBEAL2, NBEAP4,
NBN, NBPF1, NBPF11, NBPF12, NBPF14, NBPF19, NBPF3, NBR1, NBR2, NCALD, NCAM1, NCAM1-AS2, NCAM2, NCAPD2, NCAPD3, NCAPG, NCAPG2, NCAPH2, NCBP1, NCBP2, NCBP2AS2, NCBP2L, NCBP3, NCDN, NCF4-AS1,
NCK1-DT, NCK2, NCKAP1, NCKAP5-AS2, NCKAP5L, NCMAP, NCOA1, NCOA2, NCOA3, NCOA4, NCOA5, NCOA7, NCOR2, NCR2, NCR3, NCR3LG1, NCS1, NCSTN, NDC1, NDC80, NDE1, NDEL1, NDFIP1, NDFIP2, NDFIP2-AS1,
NDNF, NDOR1, NDRG1, NDRG2, NDRG4, NDST1, NDST2, NDST3, NDUFA10, NDUFA11, NDUFA12, NDUFA13, NDUFA2, NDUFA3, NDUFA6, NDUFA6-DT, NDUFA7, NDUFA8, NDUFA9, NDUFAB1, NDUFAF1, NDUFAF2, NDUFAF3, NDUFAF4, NDUFAF5

Factor: EGR2 (early growth response 2)
